bone structure disease
Danio rerio, Alliance of Genome Resources disease annotations

A bone disease that has material basis in an abnormality in the location or function of the skeletal structure.

Identifier: DOID:0080010
Synonyms: ABNORMAL BONE STRUCTURE
Parent terms: is a bone disease
Child terms with annotated genes: scoliosis (50); bone deterioration disease (38); spondylosis (2); spondylolysis (1); Spinal Curvatures (55)
Evidence codes: IEA electronic annotation

Associated genes (4):
- postna (periostin, osteoblast specific factor a): implicated via orthology, IEA based on Postn (Mmu)
- postnb (periostin, osteoblast specific factor b): implicated via orthology, IEA based on Postn (Mmu)
- qrfpra (pyroglutamylated RFamide peptide receptor a): implicated via orthology, IEA based on Qrfpr (Mmu)
- qrfprb (pyroglutamylated RFamide peptide receptor b): implicated via orthology, IEA based on Qrfpr (Mmu)

Further genes annotated to more specific terms (93):
- kif7 (kinesin family member 7)
- hoxd11a (homeobox D11a)
- tph1b (tryptophan hydroxylase 1b)
- ccr11.1 (chemokine (C-C motif) receptor 11.1)
- mmp13b (matrix metallopeptidase 13b)
- col2a1a (collagen, type II, alpha 1a)
- hif1aa (hypoxia inducible factor 1 subunit alpha a)
- fosaa (Fos proto-oncogene, AP-1 transcription factor subunit a)
- trpv4 (transient receptor potential cation channel, subfamily V, member 4)
- adamts9 (ADAM metallopeptidase with thrombospondin type 1 motif, 9)
- aspn (asporin (LRR class 1))
- ptk7a (protein tyrosine kinase 7a)
- gdnfa (glial cell derived neurotrophic factor a)
- selenon (selenoprotein N)
- clec3ba (C-type lectin domain family 3, member Ba)
- atg7 (ATG7 autophagy related 7 homolog (S. cerevisiae))
- tbx6 (T-box transcription factor 6)
- kl (klotho)
- rin2b (Ras and Rab interactor 2b)
- col11a1a (collagen, type XI, alpha 1a)
- wwtr1 (WW domain containing transcription regulator 1)
- flnbb (filamin B b)
- smyhc1 (slow myosin heavy chain 1)
- dhrs3b (dehydrogenase/reductase 3b)
- acanb (aggrecan b)
- col1a1b (collagen, type I, alpha 1b)
- slc10a7 (solute carrier family 10 member 7)
- tph1a (tryptophan hydroxylase 1 (tryptophan 5-monooxygenase) a)
- elavl1b (ELAV like RNA binding protein 1b)
- map1lc3a (microtubule-associated protein 1 light chain 3 alpha)
- col1a1a (collagen, type I, alpha 1a)
- odad3 (outer dynein arm docking complex subunit 3)
- clec3bb (C-type lectin domain family 3, member Bb)
- gsk3bb (glycogen synthase kinase 3 beta, genome duplicate b)
- slc26a2 (solute carrier family 26 member 2)
- hoxd10a (homeobox D10a)
- thbs2b (thrombospondin 2b)
- katnb1 (katanin regulatory subunit B1)
- hoxa11b (homeobox A11b)
- slc6a9 (solute carrier family 6 member 9)
- dpy19l1l (dpy-19-like 1, like (H. sapiens))
- elavl1a (ELAV like RNA binding protein 1a)
- hoxa11a (homeobox A11a)
- kif6 (kinesin family member 6)
- flnba (filamin B a)
- fbn1 (fibrillin 1)
- pax7a (paired box 7a)
- dnaaf1 (dynein axonemal assembly factor 1)
- dnah10 (dynein axonemal heavy chain 10)
- pappab (pregnancy-associated plasma protein A, pappalysin 1b)
- rin2a (Ras and Rab interactor 2a)
- dhrs3a (dehydrogenase/reductase 3a)
- crk (CRK proto-oncogene, adaptor protein)
- col2a1b (collagen, type II, alpha 1b)
- uts2r3 (urotensin-2 receptor 3)
- gdnfb (glial cell derived neurotrophic factor b)
- yap1 (Yes1 associated transcriptional regulator)
- hif1ab (hypoxia inducible factor 1 subunit alpha b)
- ngfa (nerve growth factor a (beta polypeptide))
- ngfrb (nerve growth factor receptor b)
- fgfr3 (fibroblast growth factor receptor 3)
- prmt5 (protein arginine methyltransferase 5)
- col9a3 (collagen, type IX, alpha 3)
- fosab (Fos proto-oncogene, AP-1 transcription factor subunit b)
- ngfb (nerve growth factor b (beta polypeptide))
- sspo (SCO-spondin)
- runx3 (RUNX family transcription factor 3)
- col10a1a (collagen, type X, alpha 1a)
- fbn2 (fibrillin 2)
- thbs2a (thrombospondin 2a)
- nfixa (nuclear factor I/Xa)
- cilp (cartilage intermediate layer protein, nucleotide pyrophosphohydrolase)
- ptpn11a (protein tyrosine phosphatase non-receptor type 11a)
- mmp30 (matrix metallopeptidase 30)
- zmynd10 (zinc finger, MYND-type containing 10)
- fbn3 (fibrillin 3)
- adgrg6 (adhesion G protein-coupled receptor G6)
- becn1 (beclin 1, autophagy related)
- fkbp14 (FKBP prolyl isomerase 14)
- gsk3ba (glycogen synthase kinase 3 beta, genome duplicate a)
- slc39a8 (solute carrier family 39 member 8)
- srd5a3 (steroid 5 alpha-reductase 3)
- pappaa (pregnancy-associated plasma protein A, pappalysin 1a)
- ppp2r3b (protein phosphatase 2, regulatory subunit B'', beta)
- hoxc10a (homeobox C10a)
- inppl1a (inositol polyphosphate phosphatase like 1a)
- mbtps1 (membrane-bound transcription factor peptidase, site 1)
- col11a1b (collagen, type XI, alpha 1b)
- nfixb (nuclear factor I/Xb)
- bdnf (brain derived neurotrophic factor)
- elp1 (elongator acetyltransferase complex subunit 1)
- col1a2 (collagen, type I, alpha 2)
- pax7b (paired box 7b)
